Organism: Homo sapiens
Source: Enrichr library DSigDB
Set type: genes related to a drug: targets, kinase assay hits, perturbation signatures and literature links
Resource: http://tanlab.ucdenver.edu/DSigDB/DSigDBv1.0/

Genes (28):
AATF, ACHE, AHR, ALB, AZIN1, CROT, CSF2, CYGB, CYP2B6, CYP3A4, CYREN, DDT, GPX1, GSTK1, HSD17B10, INS, KCNJ13, MTR, NFE2L2, PALLD, PLAT, POTEF, RHO, SLC7A1, TDP1,
TRAPPC9, TSPAN33, VDR

Gene set: malathion BOSS
